Methionine biosynthesis
Homo sapiens, Human Protein Atlas

Genes (7):
ADI1, APIP, ENOPH1, MRI1, MTHFD2L, MTR, MTRR
